normal growth on lithium
Schizosaccharomyces pombe, PomBase single-locus phenotype annotations

A phenotype in which vegetative cell population growth is normal (i.e. indistinguishable from wild type) in a medium containing lithium ions.

Identifier: FYPO:0001820
Synonyms: normal cell population growth in presence of lithium ions; normal cell population growth on lithium; normal cell population growth on lithium ion; normal growth on lithium ion; normal vegetative cell population growth on lithium ion
Parent terms: is a normal vegetative cell population growth

Genes whose perturbation gives this phenotype (2):
- hal4 (serine/threonine protein kinase Hal4): hal4delta181-230 (partial_amino_acid_deletion, Not assayed or wild type, cell growth assay) PMID:15870269
- nhe1 (plasma membrane/prospore membrane sodium ion/proton antiporter Nhe1/Sod2): nhe1-D298N (amino_acid_mutation, Not assayed or wild type, cell growth assay) PMID:19171118; nhe1-G366A (amino_acid_mutation, Not assayed or wild type, cell growth assay) PMID:29038548; nhe1-E392A (amino_acid_mutation, Not assayed or wild type, cell growth assay) PMID:29038548; 46 more
